Organism: Homo sapiens
Source: DSigDB
Evidence: kinase inhibitor profiling, Kinome Scan panel

Targets (87):
- AAK1 (AP2 associated kinase 1): Kd 290.0 nM
- ABL1 (ABL proto-oncogene 1, non-receptor tyrosine kinase): Kd 3.1 nM; Kd 3.8 nM; Kd 9.7 nM; Kd 3.3 nM
- ABL2 (ABL proto-oncogene 2, non-receptor tyrosine kinase): Kd 4.0 nM
- AURKA (aurora kinase A): Kd 3.9 nM
- AURKB (aurora kinase B): Kd 7.4 nM
- AURKC (aurora kinase C): Kd 6.3 nM
- AXL (AXL receptor tyrosine kinase): Kd 210.0 nM
- BMP2K (BMP2 inducible kinase): Kd 65.0 nM
- CDK11A (cyclin dependent kinase 11A): Kd 260.0 nM
- CDK11B (cyclin dependent kinase 11B): Kd 290.0 nM
- CDK16 (cyclin dependent kinase 16): Kd 230.0 nM
- CDKL2 (cyclin dependent kinase like 2): Kd 49.0 nM
- CDKL3 (cyclin dependent kinase like 3): Kd 350.0 nM
- DDR1 (discoidin domain receptor tyrosine kinase 1): Kd 28.0 nM
- DDR2 (discoidin domain receptor tyrosine kinase 2): Kd 230.0 nM
- EPHA1 (EPH receptor A1): Kd 1000.0 nM
- EPHA2 (EPH receptor A2): Kd 840.0 nM
- EPHA8 (EPH receptor A8): Kd 500.0 nM
- EPHB6 (EPH receptor B6): Kd 28.0 nM
- FGFR1 (fibroblast growth factor receptor 1): Kd 550.0 nM
- FGFR2 (fibroblast growth factor receptor 2): Kd 570.0 nM
- FGFR3 (fibroblast growth factor receptor 3): Kd 820.0 nM; Kd 860.0 nM
- FGR (FGR proto-oncogene, Src family tyrosine kinase): Kd 790.0 nM
- FLT1 (fms related receptor tyrosine kinase 1): Kd 100.0 nM
- FLT3 (fms related receptor tyrosine kinase 3): Kd 4.8 nM; Kd 45.0 nM; Kd 130.0 nM; Kd 4.3 nM
- FYN (FYN proto-oncogene, Src family tyrosine kinase): Kd 530.0 nM
- GRK4 (G protein-coupled receptor kinase 4): Kd 400.0 nM
- IGF1R (insulin like growth factor 1 receptor): Kd 740.0 nM
- INSR (insulin receptor): Kd 630.0 nM
- INSRR (insulin receptor related receptor): Kd 290.0 nM
- ITK (IL2 inducible T cell kinase): Kd 350.0 nM
- JAK2 (Janus kinase 2): Kd 190.0 nM
- JAK3 (Janus kinase 3): Kd 630.0 nM
- KIT (KIT proto-oncogene, receptor tyrosine kinase): Kd 240.0 nM; Kd 430.0 nM; Kd 230.0 nM; Kd 380.0 nM
- LCK (LCK proto-oncogene, Src family tyrosine kinase): Kd 61.0 nM
- LYN (LYN proto-oncogene, Src family tyrosine kinase): Kd 650.0 nM
- MAP2K5 (mitogen-activated protein kinase kinase 5): Kd 260.0 nM
- MAP3K11 (mitogen-activated protein kinase kinase kinase 11): Kd 680.0 nM
- MAP3K12 (mitogen-activated protein kinase kinase kinase 12): Kd 190.0 nM
- MAP3K13 (mitogen-activated protein kinase kinase kinase 13): Kd 180.0 nM
- MAP3K19 (mitogen-activated protein kinase kinase kinase 19): Kd 51.0 nM
- MAP3K9 (mitogen-activated protein kinase kinase kinase 9): Kd 390.0 nM
- MAP4K1 (mitogen-activated protein kinase kinase kinase kinase 1): Kd 72.0 nM
- MAP4K3 (mitogen-activated protein kinase kinase kinase kinase 3): Kd 290.0 nM
- MAP4K5 (mitogen-activated protein kinase kinase kinase kinase 5): Kd 83.0 nM
- MELK (maternal embryonic leucine zipper kinase): Kd 240.0 nM
- MET (MET proto-oncogene, receptor tyrosine kinase): Kd 480.0 nM; Kd 360.0 nM; Kd 670.0 nM
- MUSK (muscle associated receptor tyrosine kinase): Kd 300.0 nM
- MYLK (myosin light chain kinase): Kd 15.0 nM
- MYLK2 (myosin light chain kinase 2): Kd 43.0 nM
- NTRK1 (neurotrophic receptor tyrosine kinase 1): Kd 38.0 nM
- NTRK2 (neurotrophic receptor tyrosine kinase 2): Kd 240.0 nM
- NTRK3 (neurotrophic receptor tyrosine kinase 3): Kd 200.0 nM
- NUAK1 (NUAK family kinase 1): Kd 200.0 nM
- NUAK2 (NUAK family kinase 2): Kd 530.0 nM
- PDGFRB (platelet derived growth factor receptor beta): Kd 310.0 nM
- PIP4K2B (phosphatidylinositol-5-phosphate 4-kinase type 2 beta): Kd 140.0 nM
- PIP5K1A (phosphatidylinositol-4-phosphate 5-kinase type 1 alpha): Kd 130.0 nM
- PLK4 (polo like kinase 4): Kd 9.2 nM
- PRKAA2 (protein kinase AMP-activated catalytic subunit alpha 2): Kd 350.0 nM
- RET (ret proto-oncogene): Kd 28.0 nM; Kd 13.0 nM; Kd 8.6 nM; Kd 26.0 nM
- RIOK1 (RIO kinase 1): Kd 360.0 nM
- RIOK2 (RIO kinase 2): Kd 250.0 nM
- RIOK3 (RIO kinase 3): Kd 600.0 nM
- RIPK1 (receptor interacting serine/threonine kinase 1): Kd 20.0 nM
- RIPK4 (receptor interacting serine/threonine kinase 4): Kd 300.0 nM
- ROS1 (ROS proto-oncogene 1, receptor tyrosine kinase): Kd 610.0 nM
- SBK3 (SH3 domain binding kinase family member 3): Kd 530.0 nM
- SLK (STE20 like kinase): Kd 82.0 nM
- SRC (SRC proto-oncogene, non-receptor tyrosine kinase): Kd 170.0 nM
- SRPK1 (SRSF protein kinase 1): Kd 82.0 nM
- SRPK2 (SRSF protein kinase 2): Kd 680.0 nM
- SRPK3 (SRSF protein kinase 3): Kd 240.0 nM
- STK10 (serine/threonine kinase 10): Kd 120.0 nM
- STK16 (serine/threonine kinase 16): Kd 610.0 nM
- STK3 (serine/threonine kinase 3): Kd 510.0 nM
- STK4 (serine/threonine kinase 4): Kd 200.0 nM
- TAOK1 (TAO kinase 1): Kd 290.0 nM
- TAOK2 (TAO kinase 2): Kd 430.0 nM
- TAOK3 (TAO kinase 3): Kd 81.0 nM
- TBK1 (TANK binding kinase 1): Kd 490.0 nM
- TEK (TEK receptor tyrosine kinase): Kd 450.0 nM
- TIE1 (tyrosine kinase with immunoglobulin like and EGF like domains 1): Kd 270.0 nM
- TNK1 (tyrosine kinase non receptor 1): Kd 83.0 nM
- TYK2 (tyrosine kinase 2): Kd 510.0 nM
- ULK3 (unc-51 like kinase 3): Kd 310.0 nM
- YES1 (YES proto-oncogene 1, Src family tyrosine kinase): Kd 470.0 nM

Compound: VX-680/MK-0457
